CHEMBL158627
Homo sapiens, Probes & Drugs

Targets (5):
- HTR1D (5-hydroxytryptamine receptor 1D): biochemical pActivity 5.9
- HTR1A (5-hydroxytryptamine receptor 1A): biochemical pActivity 5.5
- DRD3 (dopamine receptor D3): cellular pActivity 8.3
- DRD2 (dopamine receptor D2): cellular pActivity 6.3
- HTR1B (5-hydroxytryptamine receptor 1B): biochemical pActivity 5.3
